# Gata3

Organism: Mus musculus
Source: miEAA, TransmiR Transcription factors precursor

microRNAs (83):
- mmu-mir-101c
- mmu-mir-12201
- mmu-mir-1271
- mmu-mir-142a
- mmu-mir-142b
- mmu-mir-144
- mmu-mir-148b
- mmu-mir-183
- mmu-mir-1843b
- mmu-mir-1904
- mmu-mir-1907
- mmu-mir-1931
- mmu-mir-1941
- mmu-mir-1942
- mmu-mir-1946b
- mmu-mir-1951
- mmu-mir-1956
- mmu-mir-21a
- mmu-mir-223
- mmu-mir-23a
- mmu-mir-24-2
- mmu-mir-27a
- mmu-mir-29a
- mmu-mir-29b-1
- mmu-mir-3093
- mmu-mir-3102
- mmu-mir-330
- mmu-mir-337
- mmu-mir-3473d
- mmu-mir-3547
- mmu-mir-3965
- mmu-mir-451a
- mmu-mir-451b
- mmu-mir-5101
- mmu-mir-5103
- mmu-mir-5104
- mmu-mir-5113
- mmu-mir-540
- mmu-mir-5615-1
- mmu-mir-5623
- mmu-mir-5624
- mmu-mir-6236
- mmu-mir-6369
- mmu-mir-6374
- mmu-mir-6387
- mmu-mir-6409
- mmu-mir-6416
- mmu-mir-665
- mmu-mir-671
- mmu-mir-6897
- mmu-mir-6905
- mmu-mir-6916
- mmu-mir-6920
- mmu-mir-693
- mmu-mir-6938
- mmu-mir-6950
- mmu-mir-6981
- mmu-mir-700
- mmu-mir-7001
- mmu-mir-7007
- mmu-mir-701
- mmu-mir-7016
- mmu-mir-7020
- mmu-mir-7023
- mmu-mir-7043
- mmu-mir-7050
- mmu-mir-7079
- mmu-mir-7083
- mmu-mir-7086
- mmu-mir-7119
- mmu-mir-7227
- mmu-mir-7239
- mmu-mir-7657
- mmu-mir-7663
- mmu-mir-7683
- mmu-mir-8090
- mmu-mir-8093
- mmu-mir-8095
- mmu-mir-8116
- mmu-mir-8119
- mmu-mir-8120
- mmu-mir-9-1
- mmu-mir-9b-1
